transcription corepressor activity
Nakaseomyces glabratus CBS 138, Gene Ontology annotations

A transcription coregulator activity that represses or decreases the transcription of specific gene sets via binding to a DNA-binding transcription factor at a specific genomic locus, either on its own or as part of a complex. Corepressors often act by altering chromatin structure and modifications. For example, one class of transcription corepressors modifies chromatin structure through covalent modification of histones. A second class remodels the conformation of chromatin in an ATP-dependent fashion. A third class modulates interactions of DNA-bound DNA-binding transcription factors with other transcription coregulators.

Identifier: GO:0003714
Synonyms: transcription co-repressor activity
Parent terms: is a transcription coregulator activity
Aspect: molecular function
Evidence codes: IEA electronic annotation

Genes annotated directly (3):
- CAGL0J11594g: enables, IEA
- CAGL0K12188g: enables, IEA
- URE2 (glutathione peroxidase): enables, IEA
